# RO4498479-000

Organism: Homo sapiens
Source: Probes & Drugs

Targets (97):
- AAK1 (AP2 associated kinase 1): inhibitor; biochemical pActivity 6.59
- ABL1 (ABL proto-oncogene 1, non-receptor tyrosine kinase): inhibitor; biochemical pActivity 6.27
- ABL2 (ABL proto-oncogene 2, non-receptor tyrosine kinase): inhibitor; biochemical pActivity 6.7
- ACAD11 (acyl-CoA dehydrogenase family member 11): inhibitor; biochemical pActivity 6.07
- ACVR1 (activin A receptor type 1): inhibitor; biochemical pActivity 5.91
- AKT3 (AKT serine/threonine kinase 3): inhibitor; biochemical pActivity 5.88
- AURKA (aurora kinase A): inhibitor; biochemical pActivity 6.31
- AURKB (aurora kinase B): inhibitor; biochemical pActivity 5.92
- AXL (AXL receptor tyrosine kinase): inhibitor; biochemical pActivity 6.3
- BCR (BCR activator of RhoGEF and GTPase): inhibitor; biochemical pActivity 6.67
- BMP2K (BMP2 inducible kinase): inhibitor; biochemical pActivity 6.31
- BTK (Bruton tyrosine kinase): inhibitor; biochemical pActivity 6.53
- BUB1 (BUB1 mitotic checkpoint serine/threonine kinase): inhibitor; biochemical pActivity 5.97
- CAMKK2 (calcium/calmodulin dependent protein kinase kinase 2): inhibitor; biochemical pActivity 6.25
- CDK7 (cyclin dependent kinase 7): inhibitor; biochemical pActivity 6.92
- CDKL5 (cyclin dependent kinase like 5): inhibitor; biochemical pActivity 6.04
- CHEK1 (checkpoint kinase 1): inhibitor; biochemical pActivity 5.97
- CLK1 (CDC like kinase 1): inhibitor; biochemical pActivity 6.91
- CLK4 (CDC like kinase 4): inhibitor; biochemical pActivity 6.35
- CSK (C-terminal Src kinase): inhibitor; biochemical pActivity 6.46
- CSNK2A1 (casein kinase 2 alpha 1): inhibitor; biochemical pActivity 6.66
- CSNK2A2 (casein kinase 2 alpha 2): inhibitor; biochemical pActivity 6.65
- CSNK2A3 (casein kinase 2 alpha 3): inhibitor; biochemical pActivity 6.66
- DAPK3 (death associated protein kinase 3): inhibitor; biochemical pActivity 5.68
- DDR1 (discoidin domain receptor tyrosine kinase 1): inhibitor; biochemical pActivity 5.82
- EGFR (epidermal growth factor receptor): inhibitor; biochemical pActivity 5.76
- EPHA1 (EPH receptor A1): inhibitor; biochemical pActivity 6.58
- EPHA2 (EPH receptor A2): inhibitor; biochemical pActivity 6.56
- EPHA4 (EPH receptor A4): inhibitor; biochemical pActivity 6.58
- EPHA5 (EPH receptor A5): inhibitor; biochemical pActivity 6.82
- EPHB1 (EPH receptor B1): inhibitor; biochemical pActivity 6.54
- EPHB2 (EPH receptor B2): inhibitor; biochemical pActivity 6.72
- EPHB3 (EPH receptor B3): inhibitor; biochemical pActivity 5.96
- EPHB4 (EPH receptor B4): inhibitor; biochemical pActivity 6.85
- EPHB6 (EPH receptor B6): inhibitor; biochemical pActivity 5.78
- ERCC2 (ERCC excision repair 2, TFIIH core complex helicase subunit): inhibitor; biochemical pActivity 6.85
- FER (FER tyrosine kinase): inhibitor; biochemical pActivity 6.78
- FES (FES proto-oncogene, tyrosine kinase): inhibitor; biochemical pActivity 5.92
- FGFR1 (fibroblast growth factor receptor 1): inhibitor; biochemical pActivity 6.02
- FLT3 (fms related receptor tyrosine kinase 3): inhibitor; biochemical pActivity 6.29
- FLT4 (fms related receptor tyrosine kinase 4): inhibitor; biochemical pActivity 6.32
- FRK (fyn related Src family tyrosine kinase): inhibitor; biochemical pActivity 6.28
- FYN (FYN proto-oncogene, Src family tyrosine kinase): inhibitor; biochemical pActivity 6.28
- GAK (cyclin G associated kinase): inhibitor; biochemical pActivity 6.79
- GRK6 (G protein-coupled receptor kinase 6): inhibitor; biochemical pActivity 5.71
- GSK3A (glycogen synthase kinase 3 alpha): inhibitor; biochemical pActivity 6.91
- GSK3B (glycogen synthase kinase 3 beta): inhibitor; biochemical pActivity 6.7
- HCK (HCK proto-oncogene, Src family tyrosine kinase): inhibitor; biochemical pActivity 6.41
- JAK1 (Janus kinase 1): inhibitor; biochemical pActivity 5.91
- LATS1 (large tumor suppressor kinase 1): inhibitor; biochemical pActivity 6.25
- LCK (LCK proto-oncogene, Src family tyrosine kinase): inhibitor; biochemical pActivity 6.5
- LYN (LYN proto-oncogene, Src family tyrosine kinase): inhibitor; biochemical pActivity 6.21
- MAP3K11 (mitogen-activated protein kinase kinase kinase 11): inhibitor; biochemical pActivity 6.14
- MARK2 (microtubule affinity regulating kinase 2): inhibitor; biochemical pActivity 6.02
- MARK3 (microtubule affinity regulating kinase 3): inhibitor; biochemical pActivity 6.07
- MARK4 (microtubule affinity regulating kinase 4): inhibitor; biochemical pActivity 6.21
- MELK (maternal embryonic leucine zipper kinase): inhibitor; biochemical pActivity 6.0
- MYLK3 (myosin light chain kinase 3): inhibitor; biochemical pActivity 5.69
- NUAK1 (NUAK family kinase 1): inhibitor; biochemical pActivity 6.07
- NUAK2 (NUAK family kinase 2): inhibitor; biochemical pActivity 5.96
- PAK4 (p21 (RAC1) activated kinase 4): inhibitor; biochemical pActivity 6.43
- PHKG2 (phosphorylase kinase catalytic subunit gamma 2): inhibitor; biochemical pActivity 6.03
- PIK3CG (phosphatidylinositol-4,5-bisphosphate 3-kinase catalytic subunit gamma): inhibitor; biochemical pActivity 6.07
- PIM1 (Pim-1 proto-oncogene, serine/threonine kinase): inhibitor; biochemical pActivity 6.16
- PIP4K2C (phosphatidylinositol-5-phosphate 4-kinase type 2 gamma): inhibitor; biochemical pActivity 6.03
- PKN1 (protein kinase N1): inhibitor; biochemical pActivity 6.15
- PKN3 (protein kinase N3): inhibitor; biochemical pActivity 6.37
- PLK4 (polo like kinase 4): inhibitor; biochemical pActivity 6.62
- PRKAA1 (protein kinase AMP-activated catalytic subunit alpha 1): inhibitor; biochemical pActivity 6.54
- PRKAA2 (protein kinase AMP-activated catalytic subunit alpha 2): inhibitor; biochemical pActivity 6.18
- PRKACA (protein kinase cAMP-activated catalytic subunit alpha): inhibitor; biochemical pActivity 6.07
- PRKACB (protein kinase cAMP-activated catalytic subunit beta): inhibitor; biochemical pActivity 6.18
- PRKAG1 (protein kinase AMP-activated non-catalytic subunit gamma 1): inhibitor; biochemical pActivity 6.51
- PRKAG2 (protein kinase AMP-activated non-catalytic subunit gamma 2): inhibitor; biochemical pActivity 6.3
- PRKCD (protein kinase C delta): inhibitor; biochemical pActivity 5.83
- PRKCQ (protein kinase C theta): inhibitor; biochemical pActivity 5.96
- PRKD2 (protein kinase D2): inhibitor; biochemical pActivity 6.03
- PRKD3 (protein kinase D3): inhibitor; biochemical pActivity 6.02
- PRKX (protein kinase cAMP-dependent X-linked catalytic subunit): inhibitor; biochemical pActivity 6.15
- PTK2 (protein tyrosine kinase 2): inhibitor; biochemical pActivity 6.62
- PTK2B (protein tyrosine kinase 2 beta): inhibitor; biochemical pActivity 6.66
- PTK6 (protein tyrosine kinase 6): inhibitor; biochemical pActivity 6.45
- RET (ret proto-oncogene): inhibitor; biochemical pActivity 6.56
- RIPK2 (receptor interacting serine/threonine kinase 2): inhibitor; biochemical pActivity 6.34
- RPS6KA1 (ribosomal protein S6 kinase A1): inhibitor; biochemical pActivity 5.7
- RPS6KA3 (ribosomal protein S6 kinase A3): inhibitor; biochemical pActivity 5.99
- RPS6KA4 (ribosomal protein S6 kinase A4): inhibitor; biochemical pActivity 5.93
- RPS6KA6 (ribosomal protein S6 kinase A6): inhibitor; biochemical pActivity 6.59
- SIK2 (salt inducible kinase 2): inhibitor; biochemical pActivity 6.39
- SRC (SRC proto-oncogene, non-receptor tyrosine kinase): inhibitor; biochemical pActivity 6.4
- STK10 (serine/threonine kinase 10): inhibitor; biochemical pActivity 6.12
- TEC (tec protein tyrosine kinase): inhibitor; biochemical pActivity 6.19
- TNK1 (tyrosine kinase non receptor 1): inhibitor; biochemical pActivity 6.73
- TNK2 (tyrosine kinase non receptor 2): inhibitor; biochemical pActivity 6.76
- ULK1 (unc-51 like autophagy activating kinase 1): inhibitor; biochemical pActivity 6.26
- ULK3 (unc-51 like kinase 3): inhibitor; biochemical pActivity 6.04
- YES1 (YES proto-oncogene 1, Src family tyrosine kinase): inhibitor; biochemical pActivity 6.44
